Organism: Sus scrofa
Source: Gene Ontology annotations
Aspect: molecular function
Evidence codes: IDA direct assay; IEA electronic annotation; ISS sequence or structural similarity

Genes annotated directly (1):
- CBR1 (carbonyl reductase 1): enables, IDA PMID:1597188; IEA; ISS

Genes annotated directly: enables, IEA (5):
CBR3, LOC110256480, LOC110256483, LOC110256481, LOC100622246

GO term: 15-hydroxyprostaglandin dehydrogenase (NADP+) activity
Catalysis of the reaction: NADP+ + prostaglandin E(1) = 15-dehydro-prostaglandin E1 + H+ + NADPH.
Identifier: GO:0047021
Parent terms: is a oxidoreductase activity, acting on the CH-OH group of donors, NAD or NADP as acceptor
